Organism: Homo sapiens
Source: miEAA, NPInter mature

microRNAs (2):
- hsa-miR-185-3p
- hsa-miR-324-3p

microRNA set: CACHD1
